Organism: Homo sapiens
Source: Gene Ontology annotations
Aspect: molecular function
Evidence codes: IBA biological aspect of ancestor; IDA direct assay; IEA electronic annotation

Genes annotated directly (1):
- PGP (phosphoglycolate phosphatase): enables, IDA PMID:26755581; IBA; IEA

GO term: sn-glycerol 3-phosphatase activity
Catalysis of the reaction: H2O + sn-glycerol 3-phosphate = glycerol + phosphate.
Identifier: GO:0043136
Parent terms: is a phosphatase activity
